Lycalopex gymnocercus: curated Gene Ontology annotations
Source: UniProt-GOA
Evidence codes: ISS sequence or structural similarity

cytochrome-c oxidase activity (molecular function, GO:0004129)
- MT-CO2 (Cytochrome c oxidase subunit 2): enables, ISS; contributes to, ISS

mitochondrial inner membrane (cellular component, GO:0005743)
- MT-CO2: located in, ISS

respiratory chain complex IV (cellular component, GO:0045277)
- MT-CO2: part of, ISS
